Organism: Homo sapiens
Source: CellMarker 2.0
Tissue: Peripheral blood
Condition: Acute Myeloid Leukemia

Marker genes (4):
- ZCCHC7 (zinc finger CCHC-type containing 7): experiment (PMID 32747558)
- CD79A (CD79a molecule): experiment (PMID 32747558)
- CD79B (CD79b molecule): experiment (PMID 32747558)
- CD19 (CD19 molecule): experiment (PMID 33594052)

Cell type: B cell, Peripheral blood, Acute Myeloid Leukemia
Cell Ontology: CL:0000236
Papers: Multidimensional study of the heterogeneity of leukemia cells in t(8;21) acute myelogenous leukemia identifies the subtype with poor outcome. Proceedings of the National Academy of Sciences of the United States of America 2020 (PMID 32747558) | Biological and therapeutic implications of a unique subtype of NPM1 mutated AML. Nature communications 2021 (PMID 33594052)
